Cell type: Natural killer T (NKT) cells, Liver
Species: Mus musculus
Database: singleCellBase
Papers: Single-cell transcriptomics of 20 Mouse organs creates a Tabula Muris | Tissue Repair in the Mouse Liver Following Acute Carbon Tetrachloride Depends on Injury-Induced Wnt/beta-Catenin Signaling | Intestinal IL-17R Signaling Constrains IL-18-Driven Liver Inflammation by the Regulation of Microbiome-Derived Products | Niche-Specific Reprogramming of Epigenetic Landscapes Drives Myeloid Cell Diversity in Nonalcoholic Steatohepatitis
Tissue: Liver

Markers, PMID 30283141 (5):
- Cxcr6 (C-X-C motif chemokine receptor 6)
- Nkg7 (natural killer cell group 7 sequence)
- Gzma (granzyme A)
- Zap70 (zeta-chain (TCR) associated protein kinase)
- Il2rb (interleukin 2 receptor, beta chain)

Markers, PMID 30762896 (2):
Cd3g, Klrb1c

Markers, PMID 31747600 (2):
Cd3e Nkg7

Markers, PMID 32362324 (20):
Bcl2, Ccl5, Cd3d, Cd3g, Cd7, Ctsw, Gimap3, Gimap4, Klrb1c, Klre1, Lat, Lck, Ltb, Ms4a4b, Nkg7, Ptprcap, Skap1, Thy1, Tmsb10, Xcl1
